Organism: Homo sapiens
Source: miEAA, miRWalk Diseases mature

microRNAs (3):
hsa-miR-429, hsa-miR-200a-3p, hsa-miR-200b-3p

microRNA set: Proteinuria
